# negative regulation of potassium ion export across plasma membrane

Organism: Rattus norvegicus
Source: Gene Ontology annotations
Aspect: biological process
Evidence codes: IEA electronic annotation; ISO sequence orthology

Any process that stops, prevents or reduces the frequency, rate or extent of potassium ion export across the plasma membrane.

Genes annotated directly (6):
- Wwp2 (WW domain containing E3 ubiquitin protein ligase 2): involved in, ISO
- Kcnh2 (potassium voltage-gated channel subfamily H member 2): involved in, ISO
- Nedd4l (NEDD4 like E3 ubiquitin protein ligase): involved in, IEA; ISO
- Nedd4 (NEDD4 E3 ubiquitin protein ligase): involved in, ISO
- Kcne5 (potassium voltage-gated channel subfamily E regulatory subunit 5): involved in, IEA; ISO
- Kcne3 (potassium voltage-gated channel subfamily E regulatory subunit 3): involved in, IEA

Identifier: GO:1903765
Synonyms: down regulation of potassium ion export across plasma membrane; down-regulation of potassium ion export across plasma membrane; downregulation of potassium ion export across plasma membrane; inhibition of potassium ion export across plasma membrane
Parent terms: is a negative regulation of potassium ion transmembrane transport; is a regulation of potassium ion export across plasma membrane
Regulates: negatively regulates potassium ion export across plasma membrane
